Organism: Homo sapiens
Source: Probes & Drugs

Targets (10):
- MAPK14 (mitogen-activated protein kinase 14): inhibitor; biochemical pActivity 8.3; cellular pActivity 8.43
- DDR2 (discoidin domain receptor tyrosine kinase 2): biochemical pActivity 5.25; cellular pActivity 5.25
- KIT (KIT proto-oncogene, receptor tyrosine kinase): biochemical pActivity 5.07; cellular pActivity 5.07
- TNF (tumor necrosis factor): biochemical pActivity 6.55
- MAP3K2 (mitogen-activated protein kinase kinase kinase 2): cellular pActivity 6.04
- MYLK4 (myosin light chain kinase family member 4): biochemical pActivity 5.0; cellular pActivity 5.0
- MAPK11 (mitogen-activated protein kinase 11): inhibitor; biochemical pActivity 7.49; cellular pActivity 8.0
- RPS6KA6 (ribosomal protein S6 kinase A6): biochemical pActivity 4.85; cellular pActivity 4.85
- DDR1 (discoidin domain receptor tyrosine kinase 1): biochemical pActivity 5.52; cellular pActivity 5.52
- MAP3K20 (mitogen-activated protein kinase kinase kinase 20): biochemical pActivity 6.04

Compound: SR-318
